Organism: Homo sapiens
Source: Enrichr library lncHUB lncRNA Co-Expression
Set type: genes whose expression correlates most with the named gene across public RNA-seq samples
Resource: https://amp.pharm.mssm.edu/lnchub/

Genes (100):
A1BG, A1CF, ABCC6, ABCG5, ABCG8, ADH1A, ADH6, AFM, AGXT, ALB, AMBP, AMDHD1, ANG, ANGPTL3, APOA5, APOC2, APOC3, APOC4, APOC4-APOC2, APOH, ARG1, ARID3C, ASGR1, ASGR2, C4BPB,
C8A, C8B, C8G, CA5A, CCL16, CFHR1, CFHR2, CPB2, CPN2, CYP2C8, CYP2C9, CYP4A22, CYP4F2, CYP8B1, F11, F12, F13B, F2, F7, F9, FETUB, FTCD, FUOM, GCKR, GLYCTK,
GPT, GYS2, HAAO, HAO1, HPX, HSD17B6, IL27, ITIH1, ITIH3, ITIH4, KLKB1, KNG1, LPA, MASP2, MAT1A, MLXIPL, MST1, NR1I3, OTC, OXER1, PCK2, PECR, PIPOX, PLA2G12B, PLG,
PLGLB1, PLGLB2, PON1, PROC, PROZ, PXMP2, RBP4, RDH16, RIDA, SARDH, SERPINA10, SERPINA4, SERPINC1, SERPIND1, SERPINF2, SLC10A1, SLC27A5, SLC2A2, SLC38A3, SLC38A4, SMLR1, SPRYD4, TFR2, UGT2B10, UPB1

Set: GLYCTK-AS1
